# mRNA surveillance pathway

Organism: Saccharomyces cerevisiae
Source: YeastEnrichr library KEGG 2019
Set type: genes taking part in a curated pathway

Genes (46):
- SSU72 (RNA polymerase II subunit A C-terminal domain phosphatase)
- TPD3 (protein phosphatase 2A structural subunit TPD3)
- SYC1 (cleavage polyadenylation factor subunit SYC1)
- ABD1 (mRNA (guanine-N7)-methyltransferase)
- RNA15 (Rna15p)
- PCF11 (Pcf11p)
- RTS1 (protein phosphatase 2A regulatory subunit RTS1)
- PTA1 (RNA-processing protein PTA1)
- SUP35 (translation termination factor GTPase eRF3)
- HRP1 (Hrp1p)
- CLP1 (cleavage polyadenylation factor subunit CLP1)
- PPQ1 (protein-serine/threonine phosphatase)
- NMD2 (Nmd2p)
- PPH21 (phosphoprotein phosphatase 2A catalytic subunit PPH21)
- MTR2 (Mtr2p)
- DOM34 (ribosome dissociation factor DOM34)
- YRA1 (RNA-binding protein YRA1)
- SUP45 (translation termination factor eRF1)
- PAP1 (polynucleotide adenylyltransferase PAP1)
- RNA14 (cleavage polyadenylation factor subunit RNA14)
- SUB2 (ATP-dependent RNA helicase SUB2)
- SKI7 (Ski7p)
- GLC7 (type 1 serine/threonine-protein phosphatase catalytic subunit GLC7)
- FAL1 (ATP-dependent RNA helicase FAL1)
- CDC55 (protein phosphatase 2A regulatory subunit CDC55)
- PPH22 (phosphoprotein phosphatase 2A catalytic subunit PPH22)
- MPE1 (cleavage polyadenylation factor subunit MPE1)
- SGN1 (Sgn1p)
- UPF3 (Upf3p)
- PTI1 (cleavage polyadenylation factor subunit PTI1)
- PPZ1 (salt homeostasis regulator)
- HBS1 (ribosome dissociation factor GTPase HBS1)
- MEX67 (Mex67p)
- PFS2 (cleavage polyadenylation factor subunit PFS2)
- SWD2 (WD-repeat containing protein SWD2)
- YTH1 (cleavage polyadenylation factor RNA-binding subunit YTH1)
- YSH1 (cleavage polyadenylation factor subunit YSH1)
- CBC2 (nuclear cap-binding protein subunit CBC2)
- PPZ2 (salt homeostasis regulator)
- STO1 (Sto1p)
- REF2 (RNA-processing protein REF2)
- FIP1 (cleavage polyadenylation factor subunit FIP1)
- PAB1 (polyadenylate-binding protein)
- NAM7 (ATP-dependent RNA helicase NAM7)
- CFT2 (cleavage polyadenylation factor subunit CFT2)
- CFT1 (cleavage/polyadenylation factor CFT1)
